Transcription factor: LYL1 (LYL1 basic helix-loop-helix family member)
Species: Homo sapiens
Database: ChEA3, ReMap ChIP-seq library
Content: genes near the strongest ChIP-seq peaks of the factor, merged over experiments

Putative targets (1450):
SH2B3, SH3BGRL3, ANKRD13D, GRK2, MIR4736, VSIR, CAP1, MIR142, TSPOAP1, MT-TR, MT-ND4L, MT-ND4, MT-ND3, MT-TG, MT-TH, MT-TS2, MT-TL2, MT-ND5, MT-CO3, MT-ATP6, MT-ATP8, MT-TK, MT-CO2, MT-TD, MT-TS1,
MT-CO1, MT-TY, MT-TC, MT-TN, MT-TA, MT-ND6, MT-TW, MT-TE, MT-CYB, TSPOAP1-AS1, MT-ND2, MT-TM, MT-TQ, MT-TI, MT-ND1, MT-TL1, MT-TT, MT-TP, MT-RNR2, MT-TV, MT-RNR1, MT-TF, GNA15, LAPTM5, PRAM1,
MIR223, SNORA31, TPT1-AS1, TPT1, CYTH4, MIR4316, TBC1D14, NHERF1, MIR3615, PCED1B-AS1, NAT9, SLC38A12, SPN, EGFL7, KLF2, DENND3, KAZALD1, C10orf105, MIR7152, MIR4505, SMIM3, ALAS1, LINC02422, MIR4420, ZNF414,
CYBB, LYVE1, SSH3, MIR24-2, MIR27A, MIR23A, CBFA2T3, SUPT4H1, RNU6-968P, DGKZ, MIR646HG, NEAT1, TPCN1, LINC02205, DRC10, TYROBP, HCST, RCSD1, NFKBID, DUSP6, LINC02099, TNFRSF1A, MXD3, UNC13D, QPRT,
TMC8, LINC00589, SMAP2, MIR7846, TNFRSF1B, MIR3186, MIR4487, WBP2, IL17RA, SH3BP2, MIR4706, SNHG15, NLRP3, RN7SL391P, COPZ1, NFE2, TMC6, SLC43A3, SNORA9, PRELID1, RAB24, DCTN4, AMN1, SIGLEC8, LINC01063,
CCM2, ALOX5AP, C20orf203, SPI1, LINC01700, PPP1R9B, LINC02265, RAB8A, LGALS12, SENCR, MYO1G, PDLIM7, DHRS12, RFC2, LINC00945, DOK3, SIGLEC7, NRROS, PIGX, FHL3, MIR126, SIGLEC6, NBEAL2, BTG2-DT, STAB1,
BTG2, GFI1, RNA5SP127, SIPA1, ADORA3, AP5B1, RN7SL619P, LINC01353, TMEM121B, SLC39A13, CFLAR, PAG1, LINC01664, CCDC12, HDC, MIR661, TLR9, LMO2, OLIG1, RASA3, SAMD14, RHOG, UTP11, CISH, RHOH,
MAP1LC3B2, MAPKAPK3, FOSL2, MIR4690, PHF19, RPN1, LINC01354, CNR2, MIR4669, LNPEP, ORAI1, MIR5193, XXYLT1-AS2, NDUFS2, RN7SL36P, CXXC5-AS1, RAC2, MIR29B2CHG, RNU6-921P, XBP1, MIR612, MYEOV, RN7SKP249, RNU6-510P, HHEX,
BYSL, BPI, USP4, MED20, GSN-AS1, OVOL1, MIR4489, CDT1, CLEC5A, ITGB2-AS1, SF3A3, ADAMTS4, S100A9, PLAAT5, RN7SL752P, PLEK, ELK3, RN7SL88P, INKA1, RNASEH2B, STIM1, SIGLEC9, RNASEH2B-AS1, MIR4687, LINC01451,
LYL1, SASH3, CSK, FLI1, CEACAM18, CXXC5, PSTPIP1, CEBPE, MPO, PTTG1IP, SLC22A16, DDX41, DIAPH1, GPX1, MIR3137, RAP1GAP2, IER2, STX10, ACOT11, OVOL1-AS1, RHEX, FMNL1, PIEZO1, CYTL1, RNU6-487P,
ADGRE5, PAFAH2, LINC01841, LYN, LINC01094, B4GALT3, MIR4513, TIFAB, RNF130, SLCO4A1-AS1, CCR1, TRIM8, CD53, LFNG, ITGB2, RNU6-152P, SYNJ2-IT1, MIR4632, CAT, TNFAIP3, STK32B, CDHR4, RNU6-950P, RNA5SP478, IL40,
RNU1-22P, ADAM8, LINC00656, CGAS, RNU7-45P, RNU6-756P, MIR6892, PGLYRP4, MOB1A, GYPC, ICAM4, TSPAN16, BIN2, DCANP1, LINC01344, DRC7, ZSWIM4, ATP2A3, ZYX, SLC37A1, ELN, CD82, CHST12, AGTRAP, HK2,
RSPH1, CELA1, SIGLECL1, LINC00298, MIR6881, PLCXD2, RNU6-560P, MIR1827, LINC01215, CACNA2D4, LINC01366, PLIN2, RNU1-125P, VCL, HSH2D, TWF2, UBE2J1, LINC02332, MIR5696, ARID3A, LINC01565, MIR222, S100A12, MYB-AS1, RNF149,
TRAF3IP3, MIR6779, UBA7, PTGDR2, ZNF683, MBP, ICAM5, TAS2R38, MIR221, TGFBR2, ITPKB-IT1, TRPM2, ZFP36L2, TNFSF10, CYB561, RNY3P11, RNU6-792P, PLCG2, SFXN3, PARVG, ZNF175, JSRP1, LINC02212, OAZ1, PDZD7,
RN7SL288P, ARL5C, TPM4, GARIN4, LINC00686, LAMB4, ITPKB-AS1, RNU7-103P, SSH1, RNU6-761P, LINC01547, TSTD1, PEAK3, SLX9, F2RL3, LINC01975, MIR3193, LINC01126, USF1, ZFPM1, RNU6-1219P, PLCXD2-AS1, SIRPB2, RGS18, STING1,
DAO, KCNIP1, BHLHE40-AS1, BCOR, IL32, APRT, TRMT1, GPR68, NACC1, RPS6KA2-IT1, FCHSD2, IRF1, MAP3K14-AS1, ICAM1, RHOA-IT1, FPGS, ID1, VIM, CD47, FCGRT, SRC, VIM-AS1, RN7SL494P, SIGLEC12, SH3BP1,
SLCO4A1, MPG, LINC00339, RHBDF1, MIR6769B, MIR4698, STXBP5, ADGRE1, BHLHE40, LINC01635, MATN1, CITED4, CD244, STXBP5-AS1, LASP1NB, LINC01855, RN7SL174P, PPOX, FCGR2A, PPM1M, MIR378F, SNORA1B, MTO1, CPA1, BCL3,
MIR619, IKBKE, CAPZB, MFSD2A, PRR5, PTP4A2, CFAP92, PLEC, LINC01413, RNU6-343P, MIR3960, CDK9, STOM, RFX8, ZDHHC19, SLC51A, IL1A, TAL1, MIR222HG, CENPA, KISS1R, SLC35F6, MIR5189, RNU6ATAC33P, CXCL8,
MIR150, GRASLND, RNF144A, S1PR4, CSF3R, EFCC1, FRMD8, RNA5SP146, TAGLN2, AGPAT2, SGCA, TXLNB, LPAR5, F11R, OSBPL5, TPST2, S100Z, OSM, MTHFD2, LDHD, MIR4672, PRF1, COL9A2, RNU6-1183P, VAMP5,
PRDM11, ATG16L2, LINC01814, RNU6-1283P, PLEKHO1, TGM5, TRDD3, DBN1, GASAL1, SYNJ2, RN7SKP78, GABRR2, RNU4ATAC14P, RARA-AS1, BLACE, DRAM1, ARRB1, TRDJ1, TMCC2, KCTD12, CD2, CD34, MIR3155A, TMEM91, LINC00885,
LINGO3, DDO, MAP3K8, SLA, NTSR1, ECSCR, LUCAT1, SYCE2, MIR4648, SCAMP2, MIR5695, WT1-AS, TRAC, USP3, RN7SL617P, ARHGAP30, LINC01870, WT1, MMP25-AS1, LINC00676, ST3GAL2, SNORD35B, CFAP45, JAML, MIR4259,
R3HDM4, CCDC86, SMIM35, TRDD2, EGOT, RNU6-975P, KIF3C, MYB, TRDD1, MDM4, MEF2D, COX4I2, PLXND1, ACTL9, CLEC10A, EMID1, TENT5C, KIAA0513, CD300A, TK2, CAMK1, CKLF, MRPS15, TMBIM6, CKLF-CMTM1,
TRDJ4, LAX1, CCDC97, ZNF487, TUBA4B, MIR6124, RPS11, AK1, LINC01686, FARSA-AS1, TRDJ2, FSCN1, RNU6-358P, LINC00887, TOR1B, FLT1, VAV1, ALDH1A2, CD44, FMNL3, NIBAN3, KLHL6, LINC02048, ELF4, SLC25A45,
LINC02028, MIR3972, TNFSF8, PIM1, DYRK1A, FARSA, USP21, PNRC2, MIR6796, LIPC-AS1, MIR4470, PDCD4, ADGRG5, MIR6855, GLB1L, PTPN6, RNU6-43P, TRDJ3, STK16, KLHL6-AS1, TRAJ1, ASPH, CFLAR-AS1, LINC00877, LINC01611,
CD55, RNU1-58P, H6PD, NANOS3, PFKFB3, SKAP1, RNU5A-5P, PIK3CG, MIR3922, MIR326, HNRNPAB, LINC02255, HNRNPA1, RNU1-32P, PDCD4-AS1, CMTM7, CBX5, PIK3C2B, ZSCAN10, SNAI1, SH2D3C, LINC01732, SNHG20, SEC14L1, MIR5093,
MRPS23, ATP6V1B2, DCUN1D3, ERI2, LINC02288, LINC01341, VSIG4, ITPKB, IL1B, PLCG1-AS1, FCER1G, TRAJ2, RN7SL278P, MIR8085, LINC01220, CD14, ZFAT, OCSTAMP, MIR200CHG, APBB1IP, UROC1, CHST13, RN7SL211P, RCN3, SLC45A4,
LINC01971, SLC18A1, LINC01077, RNU7-1, CALR, LYRM1, LBR, PHC2, IL33R, IL18R1, MIR200C, IL4R, SRSF10, CCNL1, RELA, LINC02580, PPCDC, TRAJ3, NABP1, MIR141, IRF5, C12orf57, CHIT1, CLEC4OP, ADORA2A-AS1,
HLX-AS1, MIR3691, ZP1, RNU6-752P, SCARNA16, ARMH1, PRG2, TMEM53, PLCG1, TGFB1, KDM8, MLC1, MIR6516, RN7SL402P, HTT-AS, KCNN4, HLX, LINC01983, HTT, TMED10, DENND2D, RIPOR2, CLIP2, FAM78A, RNU6-565P,
LINC01991, MIR6810, ITGA5, ASIC1, NEK6, TRAJ4, MIR4432, PLXDC1, IP6K1, SNORD35A, MIR3679, LDLR, PXK, UPB1, GADD45A, GSG1, ROPN1L, FOXO3, PROSER2-AS1, MIR4740, RNPEPL1, SNORD34, CMIP, DDIT4-AS1, RNA5SP341,
CD52, IFNAR1, TRIM47, RASA3-IT1, RNU6-760P, SMG9, SNORD33, MILR1, MIR6771, LINC01655, PNP, ENG, PIP4P1, SDE2, TRDC, XAF1, ANKMY1, STAP1, RAD9A, LRFN3, ACSL1, CXCR5, SNORD32A, LINC02213, SNORD3J,
DUSP3, LINC00173, ACRBP, CERS4, SLFN14, LINC02912, MIR6515, SLC20A1, TMEM72, MYOSLID, MLXIP, APOA1, MGAT5, RNF181, ARPC4, CCDC159, LINC00462, RITA1, LRP3, LAMP2, CHSY1, UBXN11, DDX54, PIGC, CD33,
ADGRE2, PPP1R15A, PCSK6, ABCA2, CHI3L1, PTK2, RNU6-403P, ADORA2A, ANPEP, LINC00964, LINC02245, CREB3L2, TRIB1, MIR6131, LMBR1, VAV3-AS1, TMPRSS4, TMBIM1, TADA3, PTK2B, RNU6-990P, LINC01154, SQSTM1, TRAJ5, SPNS2,
ARPC4-TTLL3, MIR1229, CPXM1, AKR1D1, SMIM29, TMEM272, MIR139, RNU6-776P, CFAP97D1, MOV10L1, TRIM35, LINC02908, CRYBB1, ITGAL, PDXP, UFC1, PPT1, MIR1976, RNU6-1306P, ADGRG3, ACIN1, RPL13A, JUP, RN7SL186P, SLC4A8,
CFAP410, SUCNR1, FUT7, RN7SKP259, IKBKE-AS1, MGAT4B, NFATC3, RNU6-1274P, GP9, SCARNA12, KIF21B, APEX1, OSGEP, STARD10, ADAM28, THEMIS2, SPTBN1, VAV3, STK10, CPNE4, GMPR, INO80C, PSD3, DDIT4, MATN1-AS1,
RPS6KA1, VAT1, SUSD1, TRAJ6, PPM1F, DCP1A, S100A8, ARAP1, MIRLET7G, RND2, CAPN10-DT, CAPN10, MIR4432HG, GALNT6, HPN, LCP2, CASS4, DAPK1, TRABD, FERMT3, LAT2, RN7SL70P, LINC00940, TLK1, PDCL,
IRF2BPL, APOBEC1, MAP1S, DLK1, ACTB, POLR2E, MYO1F, SLC45A3, RAB3D, APOA1-AS, C14orf119, CCPG1, MIR3692, NCOR2, PIERCE2, RNU4-30P, CHI3L2, NCF2, CCDC102A, C2CD2, NECTIN4, MIR3934, TMEM205, GRIFIN, GUCY1A1,
LTC4S, TAGAP, RNU6-23P, EMILIN1, SH2D3A, SYTL1, PRKCD, TFF3, PGLS, LINC02026, RNU7-105P, PLA2G15, MIR589, ITGAM, AGO2, LINC01973, TBL2, TRAJ7, FOS, RNU7-55P, TNRC18, ERICD, MTSS1, ZDHHC7, ZGLP1,
VASP, BAHCC1, RNA5SP96, LINC02132, CD1A, BCL2L10, TM6SF1, HPS3, DUSP28, CCDC149, LINC02175, TATDN2, RNU2-52P, RGS16, ATP13A2, PLEKHA4, MIR422A, IGFBP4, TRDV2, MIR3978, HDAC3, IVNS1ABP, NSFL1C, SLC39A3, RNU6-972P,
TPD52L2, RELL2, CRYBA4, CDC42SE2, SNX20, MIR4425, DISC1, GPX4, GRINA, RDUR, RNU6-220P, TOR1A, PLAUR, CASTOR1, RFX1, SRXN1, RNU6-1216P, SLC7A6, MIR1587, KHK, MIR3174, PIK3AP1, TBC1D10C, PHB2, KLHDC9,
ACTN4, MIR378G, CATIP, RN7SL385P, CD38, LINC02356, SCN1B, ARHGAP4, EMG1, LYST, CHRNA9, FAM131B, PTH2, LRRC25, GFY, TREM1, NAA10, PHETA1, IKZF1, MIR6871, ALS2, CATIP-AS2, GPRC5C, TRGV9, MIR4692,
MIR6125, MIR6785, USP15, RNU7-193P, TP53I11, LGALS8, MORN3, PPP1R27, RNU4ATAC, ATP2B4, MYLK4, SMAD3, ABHD16B, SORL1, ZNF684, RASSF2, TRAJ9, TRGV8, RNF216-IT1, IZUMO4, PCNX3, IQGAP2, ITGA4, NFILZ, TMCO6,
CDK15, RNU6-160P, RCBTB2, OLIG2, CD200R1L, MAP3K6, LINC01264, MOB3A, SPNS3, CLEC4D, TRGC2, RN7SL846P, TCEA2, STN1, CIDEB, DHRS1, NOP9, LTB4R2, LTB4R, SOX18, ATP6V0A1, MIR7159, RNA5SP40, RNA5SP369, RN7SL334P,
CCL2, RNU6-696P, DENND4B, EGR3, UBE2V1, PDLIM1, STX1A, BCR, IGFBP7, ARID5A, MAP3K11, PI16, LPXN, SOST, MYBPH, PDGFB, RIN3, RNU6-919P, PCNX1, WRNIP1, ASH2L, MIR6769A, MIR3945, MEAK7, LINC00563,
LINC01016, TOP1, RNU6-522P, PLD1, RNU7-61P, MIR4437, ANTXR2, HSPB1, TNS3, SYNGR2, COTL1, RN7SL499P, C11orf24, ANKZF1, MIR6797, LINC01768, WDR88, ATG9A, SCPEP1, RASAL3, STK40, IGFBP7-AS1, ZNF252P-AS1, LINC01526, SH3BP5L,
MIR3124, LINC00870, C3AR1, RNF19B, LINC00926, DIPK1B, FPR2, MIR3945HG, CATIP-AS1, KLHDC4, EPHA1-AS1, RNA5SP448, C19orf53, LUADT1, MCRIP1, MIR202HG, ST8SIA4, PPP1R16B, ZFP91, CD79A, DGKD, ZFP91-CNTF, LGALS1, SELENOO, SNHG30,
GAPT, LINC01222, RNU5F-1, RN7SL208P, IL6R, RAD23A, P4HB, AAK1, CTU1, LINC01993, EPB41, CYTH1, SCHIP1, HVCN1, MIR202, ZFYVE28, TRG-AS1, NIT1, PFDN2, CACNA1C-AS3, ATG7, UCA1-AS1, RALGAPA2, C19orf47, ASIC4,
FHOD1, PLD3, MIR548H2, CFAP99, MGAT4A, FCN1, AUNIP, TRAJ10, CCRL2, OST4, GDF3, RN7SKP255, RNU5F-7P, S100A11, PECAM1, SEMA4A, MYBPC3, CST7, IL6R-AS1, ARHGAP1, S100P, ZNF792, RN7SKP262, LINC02481, TRAF1,
IL10RB, MBNL1, LINC02129, VWA3B, TMEM78, MIR4472-2, MBNL1-AS1, IL10RB-DT, DEDD, RNU4-84P, SLC35E1, SLC17A7, ZNF408, PRKAB1, MIR6513, RN7SL414P, KLF3-AS1, ESYT1, RNA5SP296, C20orf141, LRRFIP2, CSF1R, XPNPEP2, GNG2, ZC3H10,
CD300LF, ABR, ZNF710, MIR4321, UQCC2, N4BP2L1, C1orf74, EPHA1, TRAJ11, SMARCA2, TRDV3, SLFN12L, SPATA32, FLT3LG, PSMC3, RNU4-41P, SNUPN, TGFBI, GGA1, CALHM1, CARNS1, USP39, PLXNA4, CIB3, CARINH,
CENPBD1P, LINC00996, TTLL8, PPARD, TLR10, TXNRD2, TBC1D2B, CALHM3, NOD2, TRGV5, KLF3, SRSF5, CCDC88B, CMKLR1, KCNH2, MYCL, IL21R-AS1, XCL2, MEFV, SH2D7, CDC42, DHRS9, LMAN2, SCRT2, GNPTAB,
TRAJ12, OR5B21, NT5DC4, MMP25, LTBR, TMEM150A, ARHGEF1, COMT, ARID3B, EFHD2, RNF166, CTU2, RAB11FIP1, IL18RAP, RNU6ATAC32P, APOA2, PLAC8, TRDMT1, LINC00921, ZNF263, DUSP22, ANXA9, PIK3R1, LEPROTL1, CDH5,
PXN, TTC36, USP20, OSCP1, PTGDR, PLP2, RGS2, CRYBG2, AVPR2, SH3TC1, TMSB4X, LINC02542, RNA5SP184, PLEKHG3, MIR5190, LINC01988, ADIPOQ-AS1, ICAM2, RNU6-110P, NIBAN2, LINC00523, TMEM239, MIR4748, GRK7, ST8SIA6,
RNU5B-4P, ZNF575, RN7SKP204, ORAI2, TSPAN15, MIR7854, MAGIX, ESRP2, MS4A3, MMP9, NCOA3, IL21R, MIR6835, LINC01221, GPR88, CCR2, ASAP1, TEX30, ZFHX3, CCDC26, ARHGEF6, C9orf78, RNU5D-1, CYP4F3, ETHE1,
RASSF5, MIR7155, TRAJ13, SGMS2, GLYCTK, HELZ2, FFAR2, RN7SL126P, GMFG, SAMD4B, BID, SH2D1A, C1QTNF4, RN7SL368P, FBXL19, CERS2, TNFRSF4, NUDT22, FDX2, CACTIN-AS1, FBXL19-AS1, RPL41, LINC00582, CENPC, XYLT1,
TBXA2R, TRPT1, MIR4645, LINC01358, AK2, RNU6-275P, RSL24D1, WDR82, COQ5, RNU7-13P, TRGV4, C2orf76, EFCAB9, DBI, ADD1, AZIN2, NDUFV1-DT, NDUFV1, MACC1, SLC17A9, CA5A, ABCB6, FNDC11, LINC01872, TM4SF18,
ARMC5, TRAJ14, DNM1L, MIR3128, TRIM14, MED11, SLC2A3, TOP1MT, ALOX15B, AMH, KLF6, ZNF852, ETV6, SRMS, PHYKPL, LINC02038, MYL12A, RNU6-1301P, RNF10, NOS3, SARAF, RN7SL265P, ZNF77, GRAMD4, SLC26A11,
PPP6R1, MIR3189, EXTL1, TMCC1, GET1, MROCKI, TNFRSF18, IFI35, RNA5SP302, LINC00528, MICAL2, GNA12, IL2RA, NDEL1, TUBA4A, TMCC1-DT, MIAT, LINC01585, WIPI1, LINC01843, RPL12, SNORA65, LRSAM1, RAPGEF1, RNU6-456P,
TGFA-IT1, TAPT1, INSC, POU2F3, CNIH4, ZNF672, SPATC1, RCC2, SGSH, DNAJB12, PRSS22, RNU6-574P, SWAP70, NUDT3, L2HGDH, TMIGD1, CCND3, TRGJ2, PLEKHG6, NMUR1, DMAC2L, ZCCHC24, COLGALT1, RACGAP1, NUDT7
